Fondaparinux Action Pathway
Mus musculus, SMPDB, Enrichment Map gene sets

Identifier: SMP0000273
Note: members projected from human orthologs

Genes (21):
Fga, Klkb1, F13b, Fgb, F3, F7, F5, F13a1, Plat, Col1a1, F9, Fgg, Vkorc1, F11, Ggcx, Serpinc1, F2, F12, F8, Plg, F10
